Organism: Mus musculus
Source: MSigDB 2026.2.Mm, Mammalian Phenotype Ontology

Members (111):
- 2700049A03Rik (RIKEN cDNA 2700049A03 gene)
- Actl7b (actin-like 7b)
- Actmap (actin maturation protease)
- Agfg1 (ArfGAP with FG repeats 1)
- Agtpbp1 (ATP/GTP binding protein 1)
- Ar (androgen receptor)
- Arhgap18 (Rho GTPase activating protein 18)
- Bbs7 (Bardet-Biedl syndrome 7)
- Bfsp2 (beaded filament structural protein 2, phakinin)
- Brca1 (breast cancer 1, early onset)
- Brk1 (BRICK1, SCAR/WAVE actin-nucleating complex subunit)
- Btrc (beta-transducin repeat containing protein)
- Camsap1 (calmodulin regulated spectrin-associated protein 1)
- Camsap3 (calmodulin regulated spectrin-associated protein family, member 3)
- Cav1 (caveolin 1, caveolae protein)
- Ccdc146 (coiled-coil domain containing 146)
- Ccdc183 (coiled-coil domain containing 183)
- Ccdc34 (coiled-coil domain containing 34)
- Ccdc38 (coiled-coil domain containing 38)
- Cdc25a (cell division cycle 25A)
- Cdc42 (cell division cycle 42)
- Cdk5rap2 (CDK5 regulatory subunit associated protein 2)
- Cep135 (centrosomal protein 135)
- Cep152 (centrosomal protein 152)
- Cep250 (centrosomal protein 250)
- Cep72 (centrosomal protein 72)
- Cep78 (centrosomal protein 78)
- Cetn1 (centrin 1)
- Cfap206 (cilia and flagella associated protein 206)
- Cfap43 (cilia and flagella associated protein 43)
- Cfap44 (cilia and flagella associated protein 44)
- Cfap61 (cilia and flagella associated protein 61)
- Cfap65 (cilia and flagella associated protein 65)
- Cfap69 (cilia and flagella associated protein 69)
- Cfap70 (cilia and flagella associated protein 70)
- Cfap91 (cilia and flagella associated protein 91)
- Chordc1 (cysteine and histidine rich domain containing 1)
- Cobl (cordon-bleu WH2 repeat)
- Col12a1 (collagen, type XII, alpha 1)
- Coro7 (coronin 7)
- Cpap (centrosome assembly and centriole elongation protein)
- Cryba1 (crystallin, beta A1)
- Csrp3 (cysteine and glycine-rich protein 3)
- Ctnnal1 (catenin alpha like 1)
- Cul3 (cullin 3)
- Dido1 (death inducer-obliterator 1)
- Dnah2 (dynein, axonemal, heavy chain 2)
- Dnah8 (dynein, axonemal, heavy chain 8)
- Dync2i2 (dynein 2 intermediate chain 2)
- Dynlt2b (dynein light chain Tctex-type 2B)
- Elmod3 (ELMO/CED-12 domain containing 3)
- Fam50b (family with sequence similarity 50, member B)
- Fbxo24 (F-box protein 24)
- Gadd45a (growth arrest and DNA-damage-inducible 45 alpha)
- Golga2 (golgin A2)
- Gpsm2 (G-protein signalling modulator 2 (AGS3-like, C. elegans))
- Ighmbp2 (immunoglobulin mu DNA binding protein 2)
- Katnal2 (katanin p60 subunit A-like 2)
- Katnb1 (katanin p80 (WD40-containing) subunit B 1)
- Kif20b (kinesin family member 20B)
- Klf14 (Kruppel-like transcription factor 14)
- Lats1 (large tumor suppressor)
- Lats2 (large tumor suppressor 2)
- Limk1 (LIM domain kinase 1)
- Lmod1 (leiomodin 1 (smooth muscle))
- Lrrc46 (leucine rich repeat containing 46)
- Map1a (microtubule-associated protein 1 A)
- Map9 (microtubule-associated protein 9)
- Mkrn2 (makorin, ring finger protein, 2)
- Mns1 (meiosis-specific nuclear structural protein 1)
- Morn2 (MORN repeat containing 2)
- Myh9 (myosin, heavy polypeptide 9, non-muscle)
- Nckipsd (NCK interacting protein with SH3 domain)
- Nlrp5 (NLR family, pyrin domain containing 5)
- Odf2 (outer dense fiber of sperm tails 2)
- Ooep (oocyte expressed protein)
- Pak2 (p21 (RAC1) activated kinase 2)
- Pibf1 (progesterone immunomodulatory binding factor 1)
- Pkp2 (plakophilin 2)
- Pla2g3 (phospholipase A2, group III)
- Pla2g6 (phospholipase A2, group VI)
- Poc1b (POC1 centriolar protein B)
- Pou1f1 (POU domain, class 1, transcription factor 1)
- Ppp1cc (protein phosphatase 1 catalytic subunit gamma)
- Prss55 (serine protease 55)
- Qrich2 (glutamine rich 2)
- Rab18 (RAB18, member RAS oncogene family)
- Rhoq (ras homolog family member Q)
- Ripk4 (receptor-interacting serine-threonine kinase 4)
- Rock2 (Rho-associated coiled-coil containing protein kinase 2)
- Sass6 (SAS-6 centriolar assembly protein)
- Sh3pxd2b (SH3 and PX domains 2B)
- Shc1 (src homology 2 domain-containing transforming protein C1)
- Spag16 (sperm associated antigen 16)
- Spag17 (sperm associated antigen 17)
- Spag4 (sperm associated antigen 4)
- Spag6l (sperm associated antigen 6-like)
- Stmn2 (stathmin-like 2)
- Styxl1 (serine/threonine/tyrosine interacting-like 1)
- Tbc1d21 (TBC1 domain family, member 21)
- Tex44 (testis expressed 44)
- Tle6 (transducin-like enhancer of split 6)
- Tmem232 (transmembrane protein 232)
- Tmem67 (transmembrane protein 67)
- Tnp2 (transition protein 2)
- Tssk3 (testis-specific serine kinase 3)
- Tulp2 (TUB like protein 2)
- Ube2b (ubiquitin-conjugating enzyme E2B)
- Vps13b (vacuolar protein sorting 13B)
- Whamm (WAS protein homolog associated with actin, golgi membranes and microtubules)
- Zfy2 (zinc finger protein 2, Y-linked)

Gene list: MP_ABNORMAL_CELL_CYTOSKELETON_MORPHOLOGY
any anomaly in the structure of the various filamentous elements that form the internal framework of cells, and typically remain after treatment of the cells with mild detergent to remove membrane constituents and soluble components of the cytoplasm
Exact source: MP:0020378
